Lymphoma_Piccaluga07_80genes
Homo sapiens, GeneSigDB

Table 5S. Genes differentially expressed in AILT vs. PTCL/U

Tissue: Lymphoma
Study organism: Human
Platform: affy_U133Plus2
Source paper: PMID 18006812, TableS51

Genes (71):
- ALDH2 (aldehyde dehydrogenase 2 family member)
- ANXA5 (annexin A5)
- APOE (apolipoprotein E)
- ATP6V0C (ATPase H+ transporting V0 subunit c)
- B4GALT5 (beta-1,4-galactosyltransferase 5)
- C3 (complement C3)
- CADM1 (cell adhesion molecule 1)
- CCL19 (C-C motif chemokine ligand 19)
- CD81 (CD81 molecule)
- CEBPB (CCAAT enhancer binding protein beta)
- CFLAR (CASP8 and FADD like apoptosis regulator)
- COTL1 (coactosin like F-actin binding protein 1)
- CTDNEP1 (CTD nuclear envelope phosphatase 1)
- DBNDD2 (dysbindin domain containing 2)
- DESI1 (desumoylating isopeptidase 1)
- DLL1 (delta like canonical Notch ligand 1)
- DNAJB11 (DnaJ heat shock protein family (Hsp40) member B11)
- DTX3L (deltex E3 ubiquitin ligase 3L)
- FILIP1L (filamin A interacting protein 1 like)
- FLCN (folliculin)
- GIMAP1 (GTPase, IMAP family member 1)
- GIMAP5 (GTPase, IMAP family member 5)
- GIMAP8 (GTPase, IMAP family member 8)
- GLRX (glutaredoxin)
- GZMM (granzyme M)
- HSPA1B (heat shock protein family A (Hsp70) member 1B)
- IFNGR1 (interferon gamma receptor 1)
- INPP1 (inositol polyphosphate-1-phosphatase)
- IRAK3 (interleukin 1 receptor associated kinase 3)
- LAG3 (lymphocyte activating 3)
- LIMA1 (LIM domain and actin binding 1)
- LRRFIP1 (LRR binding FLII interacting protein 1)
- MFAP5 (microfibril associated protein 5)
- MINK1 (misshapen like kinase 1)
- MT-ND5 (mitochondrially encoded NADH dehydrogenase 5)
- MT1E (metallothionein 1E)
- MT1F (metallothionein 1F)
- MT1G (metallothionein 1G)
- MT1H (metallothionein 1H)
- MT1X (metallothionein 1X)
- MT2A (metallothionein 2A)
- MTF1 (metal regulatory transcription factor 1)
- MYO1F (myosin IF)
- PALM2AKAP2 (PALM2 and AKAP2 fusion)
- PEX19 (peroxisomal biogenesis factor 19)
- PPP1R18 (protein phosphatase 1 regulatory subunit 18)
- RAB31 (RAB31, member RAS oncogene family)
- RP11-65G9.1
- RTN4 (reticulon 4)
- S100A11P1 (S100A11 pseudogene 1)
- SAMHD1 (SAM and HD domain containing deoxynucleoside triphosphate triphosphohydrolase 1)
- SBNO2 (strawberry notch homolog 2)
- SDCCAG8 (SHH signaling and ciliogenesis regulator SDCCAG8)
- SEC31A (SEC31 homolog A, COPII component)
- SERPINA3 (serpin family A member 3)
- SLC25A11 (solute carrier family 25 member 11)
- SLC2A6 (solute carrier family 2 member 6)
- SLC38A5 (solute carrier family 38 member 5)
- SOCS3 (suppressor of cytokine signaling 3)
- SOD2 (superoxide dismutase 2)
- SPRY4 (sprouty RTK signaling antagonist 4)
- SPTAN1 (spectrin alpha, non-erythrocytic 1)
- SRSF6 (serine and arginine rich splicing factor 6)
- TGM2 (transglutaminase 2)
- TMEM176A (transmembrane protein 176A)
- TMEM176B (transmembrane protein 176B)
- TNS1 (tensin 1)
- TYMP (thymidine phosphorylase)
- VEGFA (vascular endothelial growth factor A)
- ZDHHC8 (zDHHC palmitoyltransferase 8)
- ZFHX3 (zinc finger homeobox 3)
